Organism: Caenorhabditis elegans
Source: WormEnrichr library GO Biological Process 2018
Set type: genes annotated to a Gene Ontology biological process

Genes (25):
C34C12.8, C47G2.3, dnj-21, F32B4.2, F45G2.8, F53A3.7, F56B3.11, hsp-60, immp-1, immp-2, mppa-1, R04F11.5, romo-1, scpl-4, timm-17B.1, timm-17B.2, timm-23, tin-10, tin-13, tin-44, tin-9.1, tomm-20, tomm-40, Y67H2A.7, Y94A7B.11

Set: protein targeting to mitochondrion (GO:0006626)
